# regulation of GTPase activity

Organism: Sus scrofa
Source: Gene Ontology annotations
Aspect: biological process
Evidence codes: ISS sequence or structural similarity

Any process that modulates the rate of GTP hydrolysis by a GTPase.

Genes annotated directly (1):
- POPDC1 (popeye domain cAMP effector 1): involved in, ISS

Further genes annotated to more specific terms (4):
ADCYAP1, RACK1, RALGAPA1, SH3BP4

Identifier: GO:0043087
Parent terms: is a regulation of hydrolase activity
Child terms with annotated genes: negative regulation of GTPase activity (1); positive regulation of GTPase activity (3)
